# threonyl-tRNA aminoacylation

Organism: Bos taurus
Source: Gene Ontology annotations
Aspect: biological process
Evidence codes: IBA biological aspect of ancestor; IEA electronic annotation; ISS sequence or structural similarity

The process of coupling threonine to threonyl-tRNA, catalyzed by threonyl-tRNA synthetase. The threonyl-tRNA synthetase is a class-II synthetase. The activated amino acid is transferred to the 3'-OH group of a threonine-accetping tRNA.

Genes annotated directly (3):
- TARS1 (threonyl-tRNA synthetase 1): involved in, IEA; ISS; IBA
- TARS2 (threonyl-tRNA synthetase 2, mitochondrial): involved in, IEA
- TARS3 (threonyl-tRNA synthetase 3): involved in, IEA; ISS; IBA

Identifier: GO:0006435
Parent terms: is a tRNA aminoacylation for protein translation
